Cone-shaped distal radial epiphysis
Homo sapiens, Human Phenotype Ontology gene annotations

The distal epiphysis (rounded portion of bone at the far end of the radius distal to the growth plate) has an abnormal cone-shaped appearance.

Identifier: HP:0004000
Synonyms: Chevron-shaped distal radial epiphysis
Parent terms: is a Abnormal radial epiphysis morphology; is a Cone-shaped epiphysis

Genes with this phenotype in their diseases (1):
- BGN (biglycan): X-linked spondyloepimetaphyseal dysplasia (OMIM:300106)
